Relations of Homo sapiens FNBP4 in MSigDB transcription factor motif sets, through Pathway Commons

FNBP4 has its expression controlled by NRF1; ONECUT1; POU2F1; SP1.